Organism: Danio rerio
Source: Gene Ontology annotations
Aspect: biological process
Evidence codes: IGI genetic interaction; IMP mutant phenotype

Genes annotated directly (2):
- arnt (aryl hydrocarbon receptor nuclear translocator): acts upstream of or within, IGI with ZFIN:ZDB-GENO-210721-1 PMID:32379754
- arnt2 (aryl hydrocarbon receptor nuclear translocator 2): acts upstream of or within, IMP PMID:32379754

GO term: positive regulation of hypoxia-inducible factor-1alpha signaling pathway
Any process that activates or increases the frequency, rate or extent of hypoxia-inducible factor-1alpha signaling pathway.
Identifier: GO:1902073
Synonyms: activation of HIF1alpha pathway; activation of hypoxia-inducible factor-1alpha signalling pathway; positive regulation of HIF1alpha pathway; positive regulation of hypoxia-inducible factor-1alpha signalling pathway; up regulation of HIF1alpha pathway; up regulation of hypoxia-inducible factor-1alpha signaling pathway
Parent terms: is a regulation of hypoxia-inducible factor-1alpha signaling pathway; is a positive regulation of intracellular signal transduction
Regulates: positively regulates hypoxia-inducible factor-1alpha signaling pathway
